Organism: Drosophila melanogaster
Source: Alliance of Genome Resources disease annotations
Evidence codes: IEA electronic annotation

Associated genes (1):
- PEK (pancreatic eIF-2alpha kinase): implicated via orthology, IEA based on EIF2AK3 (Hsa), Eif2ak3 (Mmu)

Disease: Wolcott-Rallison syndrome
A syndrome that is characterized by permanent neonatal diabetes mellitus with multiple epiphyseal dysplasia, osteoporosis, growth retardation and frequently hepatic and renal dysfunction that has material basis in homozygous mutation in the eukaryotic translation initiation factor 2 alpha kinase 3 (EIF2AK3) gene on chromosome 2p11.2.
Identifier: DOID:0090060
Synonyms: EIF2AK3-related condition; IDDM-MED syndrome; multiple epiphyseal dysplasia with early-onset diabetes mellitus; Wolcott-Rallison dysplasia
Parent terms: is a autosomal recessive disease; is a syndrome; is a osteochondrodysplasia; is a type 1 diabetes mellitus
